# CASKIN1

Organism: Homo sapiens
Source: miEAA, miRTarBase mature

microRNAs (57):
hsa-miR-491-5p, hsa-miR-3916, hsa-miR-497-5p, hsa-miR-6825-5p, hsa-miR-4443, hsa-miR-765, hsa-miR-939-5p, hsa-miR-6777-5p, hsa-miR-4644, hsa-miR-6797-5p, hsa-miR-3175, hsa-miR-4722-5p, hsa-miR-3125, hsa-miR-6856-5p, hsa-miR-6499-5p, hsa-miR-424-5p, hsa-miR-4767, hsa-miR-3177-3p, hsa-miR-92a-2-5p, hsa-miR-6889-5p, hsa-miR-1249-5p, hsa-miR-1343-5p, hsa-miR-6859-5p, hsa-miR-6515-5p, hsa-miR-6124,
hsa-miR-6838-5p, hsa-miR-3665, hsa-miR-15a-5p, hsa-miR-486-3p, hsa-miR-92b-3p, hsa-miR-4784, hsa-miR-6832-5p, hsa-miR-6721-5p, hsa-miR-6081, hsa-miR-3150a-3p, hsa-miR-4751, hsa-miR-15b-5p, hsa-miR-3619-5p, hsa-miR-16-5p, hsa-miR-367-3p, hsa-miR-185-5p, hsa-miR-92a-3p, hsa-miR-195-5p, hsa-miR-6805-5p, hsa-miR-363-3p, hsa-miR-761, hsa-miR-3150b-3p, hsa-miR-6763-5p, hsa-miR-32-5p, hsa-miR-6758-5p,
hsa-miR-7154-3p, hsa-miR-4306, hsa-miR-432-5p, hsa-miR-7106-5p, hsa-miR-25-3p, hsa-miR-214-3p, hsa-miR-328-5p
